Set: TEMN3-AS1
Species: Homo sapiens
Database: Enrichr library lncHUB lncRNA Co-Expression
Set type: genes whose expression correlates most with the named gene across public RNA-seq samples
Resource: https://amp.pharm.mssm.edu/lnchub/

Genes (100):
- ACOT7 (acyl-CoA thioesterase 7)
- ADAMTS14 (ADAM metallopeptidase with thrombospondin type 1 motif 14)
- ADORA2B (adenosine A2b receptor)
- ALX1 (ALX homeobox 1)
- ATAD3A (ATPase family AAA domain containing 3A)
- AUNIP (aurora kinase A and ninein interacting protein)
- B3GALT6 (beta-1,3-galactosyltransferase 6)
- C1orf159 (chromosome 1 open reading frame 159)
- C1orf216 (chromosome 1 open reading frame 216)
- CCDC86 (coiled-coil domain containing 86)
- CCN3 (cellular communication network factor 3)
- CDH15 (cadherin 15)
- CDK11A (cyclin dependent kinase 11A)
- CDK11B (cyclin dependent kinase 11B)
- CDRT15 (CMT1A duplicated region transcript 15)
- CLCN2 (chloride voltage-gated channel 2)
- COA7 (cytochrome c oxidase assembly factor 7)
- COL5A3 (collagen type V alpha 3 chain)
- CPTP (ceramide-1-phosphate transfer protein)
- CWC27 (CWC27 spliceosome associated cyclophilin)
- CYB5R2 (cytochrome b5 reductase 2)
- CYSTM1 (cysteine rich transmembrane module containing 1)
- DAG1 (dystroglycan 1)
- DDX53 (DEAD-box helicase 53)
- DLGAP4 (DLG associated protein 4)
- DRAXIN (dorsal inhibitory axon guidance protein)
- DVL1 (dishevelled segment polarity protein 1)
- EMC1 (ER membrane protein complex subunit 1)
- FBLN7 (fibulin 7)
- FGF5 (fibroblast growth factor 5)
- FIBCD1 (fibrinogen C domain containing 1)
- FOSL1 (FOS like 1, AP-1 transcription factor subunit)
- FOXD3 (forkhead box D3)
- FSCN1 (fascin actin-bundling protein 1)
- GBP1 (guanylate binding protein 1)
- GNB1 (G protein subunit beta 1)
- HES7 (hes family bHLH transcription factor 7)
- HOXC6 (homeobox C6)
- HS3ST3A1 (heparan sulfate-glucosamine 3-sulfotransferase 3A1)
- HTR7 (5-hydroxytryptamine receptor 7)
- ICMT (isoprenylcysteine carboxyl methyltransferase)
- IL11 (interleukin 11)
- INSC (INSC spindle orientation adaptor protein)
- IZUMO1 (izumo sperm-oocyte fusion 1)
- KCNE3 (potassium voltage-gated channel subfamily E regulatory subunit 3)
- KIRREL3 (kirre like nephrin family adhesion molecule 3)
- KRT34 (keratin 34)
- LGALS1 (galectin 1)
- LINC02881 (long independently transcribed non-coding RNA 2881)
- LRRC17 (leucine rich repeat containing 17)
- LYZ (lysozyme)
- LYZL4 (lysozyme like 4)
- MIB2 (MIB E3 ubiquitin protein ligase 2)
- MPP4 (MAGUK p55 scaffold protein 4)
- MRTO4 (MRT4 homolog, ribosome maturation factor)
- MTA2 (metastasis associated 1 family member 2)
- MYF5 (myogenic factor 5)
- MYOD1 (myogenic differentiation 1)
- NES (nestin)
- NGFR (nerve growth factor receptor)
- NOC2L (NOC2 like nucleolar associated transcriptional repressor)
- NOL9 (nucleolar protein 9)
- OPRD1 (opioid receptor delta 1)
- OR1E1 (olfactory receptor family 1 subfamily E member 1)
- OR2AJ1 (olfactory receptor family 2 subfamily AJ member 1)
- OR4F17 (olfactory receptor family 4 subfamily F member 17)
- OR4F4 (olfactory receptor family 4 subfamily F member 4)
- OR4F5 (olfactory receptor family 4 subfamily F member 5)
- OR52W1 (olfactory receptor family 52 subfamily W member 1)
- OR5D13 (olfactory receptor family 5 subfamily D member 13)
- OVOL3 (ovo like zinc finger 3)
- P4HA2 (prolyl 4-hydroxylase subunit alpha 2)
- PLAUR (plasminogen activator, urokinase receptor)
- POLD3 (DNA polymerase delta 3, accessory subunit)
- PUSL1 (pseudouridine synthase like 1)
- RCAN1 (regulator of calcineurin 1)
- REG4 (regenerating family member 4)
- SCNN1D (sodium channel epithelial 1 subunit delta)
- SDF4 (stromal cell derived factor 4)
- SEMA3B (semaphorin 3B)
- SGCZ (sarcoglycan zeta)
- SLC9A3 (solute carrier family 9 member A3)
- SNAI2 (snail family transcriptional repressor 2)
- SPMAP1 (sperm microtubule associated protein 1)
- SPRR4 (small proline rich protein 4)
- SRM (spermidine synthase)
- STEAP1B (STEAP family member 1B)
- TENM3 (teneurin transmembrane protein 3)
- THAP3 (THAP domain containing 3)
- TMEM89 (transmembrane protein 89)
- TNS4 (tensin 4)
- TRPV3 (transient receptor potential cation channel subfamily V member 3)
- TSPAN11 (tetraspanin 11)
- TVP23B (trans-golgi network vesicle protein 23 homolog B)
- TVP23C (trans-golgi network vesicle protein 23 homolog C)
- UBE2J2 (ubiquitin conjugating enzyme E2 J2)
- VEGFC (vascular endothelial growth factor C)
- ZNF556 (zinc finger protein 556)
- ZNF598 (zinc finger protein 598, E3 ubiquitin ligase)
- ZNF668 (zinc finger protein 668)
